Organism: Homo sapiens
Source: GenCC gene-disease validity submissions

Genes (2):
- PDE11A (phosphodiesterase 11A): supportive (autosomal dominant, Orphanet) PMID:35992106
- PRKAR1A (protein kinase cAMP-dependent type I regulatory subunit alpha): supportive (autosomal dominant, Orphanet) PMID:16464939

Disease: isolated primary pigmented nodular adrenocortical disease
Identifier: MONDO:0958262
